Compound: progesterone
Species: Homo sapiens
Database: DrugCentral

Targets (18):
- ABCB1 (ATP binding cassette subfamily B member 1): pIC50 4.32; transporter
- AR (androgen receptor): pKi 8.07; nuclear hormone receptor
- CATSPER1 (cation channel sperm associated 1): activator; pEC50 8.11; ion channel
- CATSPER2 (cation channel sperm associated 2): activator; pEC50 8.11; ion channel
- CATSPER3 (cation channel sperm associated 3): activator; pEC50 8.11; ion channel
- CATSPER4 (cation channel sperm associated 4): activator; pEC50 8.11; ion channel
- ESR1 (estrogen receptor 1): nuclear hormone receptor
- FABP2 (fatty acid binding protein 2): pKi 4.7; cytosolic other
- NR3C1 (nuclear receptor subfamily 3 group C member 1): pKi 7.52; nuclear hormone receptor
- NR3C2 (nuclear receptor subfamily 3 group C member 2): pEC50 11; nuclear hormone receptor
- P2RX3 (purinergic receptor P2X 3): pIC50 5.8; ion channel
- PGR (progesterone receptor): agonist; mechanism of action; pED50 9.876; nuclear hormone receptor
- SERPINA6 (serpin family A member 6): pKi 7.38; secreted
- SHBG (sex hormone binding globulin): pKd 6.94; secreted
- SIGMAR1 (sigma receptor chaperone 1): pKi 6.59; membrane receptor
- SLC28A1 (solute carrier family 28 member 1): pKi 5.174; transporter
- SOAT1 (sterol O-acyltransferase 1): pIC50 4.77; enzyme
- TRPC5 (transient receptor potential cation channel subfamily C member 5): blocker; pIC50 5.3; ion channel
